Set: HEPATOMA CELL
Species: Homo sapiens
Database: Enrichr library TISSUES Curated 2025
Set type: genes or proteins expressed in a tissue or cell type
Resource: https://tissues.jensenlab.org/Search

Genes (267):
ABCA5, ABCB6, ABHD6, ABI1, ABLIM3, ACACA, ACBD4, ACOD1, ACSL5, ACSS3, ACTBL2, ADHFE1, ADI1, AK8, ALKBH5, AMDHD1, ANAPC5, ANKRD50, AP5M1, APOF, ARHGEF28, ARMC10, ASDURF, ATF5, ATIC,
ATP13A1, ATP9A, AZIN2, BFAR, BRAF, CACYBP, CADPS2, CALML5, CARD16, CASZ1, CAV2, CCAR1, CCDC40, CCT3, CCT7, CEP290, CEP85, CHD7, CHP2, CLTC, COASY, CORO7-PAM16, CPNE2, CPSF3, CRTC3,
CTAG2, CUEDC1, CWC22, CWC25, CYFIP1, DCAF11, DCAF12, DENND4C, DGAT2, DGCR8, DGKD, DHRS2, DHX33, DNAJA3, DNM1L, DPP8, DTD1, DTL, ECI2, EHD4, EIF2B3, EIF2D, EIF2S3, EIF3A, EIF3M,
ELMOD3, ENGASE, EPAS1, ERMP1, ESRP2, ESYT1, ETNK2, FASTKD4, FBXO11, FBXO45, FERMT1, FGF13, FNBP1L, FOCAD, G2E3, GABPB1, GBA1, GCC1, GGT1, GPR35, GTF3C3, GZF1, H2BC17, HAVCR2, HAX1,
HBP1, HCFC1, HDAC10, HDDC2, HDGF, HEATR3, HEATR5A, HEATR6, HIF1A, HLF, HMGA2, HSD17B13, IFI27L2, IFT46, IGHMBP2, INO80D, INTS3, ISYNA1, KARS1, KLF11, KLHDC2, KLHL21, KPNA2, KRABD4, KYNU,
LGALS1, LIMA1, LIMK2, LMBR1, LMF1, LONRF1, LRRC47, LURAP1L, MAD2L1, MAGEC2, MAP1LC3B, MAP3K8, MAP4K5, MAPK14, MAPK3, MAPK7, MB21D2, MED15, MFSD2A, MIOS, MKS1, MRPL50, MSL3, MTDH, MTMR10,
MVK, MYO5C, NIN, NOB1, NOC3L, NOL9, NPAS1, NR1I2, NR5A2, NRF1, NSUN5, NUGGC, OGT, P3H4, PARD3, PCIF1, PCSK6, PHF20, PIEZO2, POLD1, PON3, PPP1R18, PRMT5, PRPSAP1, PSD3,
PSMC4, PSMC5, PSMD3, PTBP1, PXYLP1, PYROXD1, QARS1, RABEP2, RBBP6, RBM15, RC3H2, RETSAT, RHNO1, RIOK2, RNF128, RNF19A, RNF43, RNF8, RPL28, RPL7, RPS12, RTCB, RYR3, SART3, SCAP,
SEC11A, SERPINB3, SESN2, SETD5, SINHCAF, SIRT5, SLA2, SLC19A1, SLC22A9, SLC25A29, SLC38A2, SLC38A4, SLC38A5, SLC66A1, SLTM, SMIM7, SMOX, SORBS2, SRP14, SRSF11, SUGT1, SUPT16H, SYBU, TASP1, TBC1D8B,
TESK1, TEX10, TFAM, TFDP3, TMEM139, TMEM176A, TP73, TPR, TPTE, TPX2, TSR1, TUFT1, UBR4, URI1, USP47, USP48, UTP6, VARS1, VIM, VPS54, WBP1L, WDCP, WDR77, WDR82, YKT6,
YWHAG, YWHAQ, ZBTB14, ZC4H2, ZDHHC7, ZFHX3, ZFR, ZNF211, ZNF322, ZNF396, ZNF397, ZNF407, ZNF513, ZNF574, ZNF621, ZNHIT6, ZW10
